Organism: Homo sapiens
Source: Harmonizome dataset COMPARTMENTS Text-mining Protein Localization Evidence Scores 2025
Set type: cellular component
Association: protein-cellular component associations from automated text-mining of biomedical literature
Measurement: association by text-mining

Genes (187):
AGO4, AGO1, DICER1, MORC1, RDM1, PIWIL1, PIWIL4, SMARCA2, SLC1A5, AGO2, DNMT1, SMARCA4, H3C7, H3-3B, H3-5, H3C13, H3-7, H3-4, DROSHA, AGO3, MORC4, SUPT5H, WDCP, MORC2, DRD1,
ANAPC10, SRRT, EXOSC9, TAF11, H2AZ1, DMAP1, SMCHD1, SFPQ, EXOSC6, EXOSC7, SRCAP, H1-1, PROK2, SMARCC2, THOC3, EXOSC5, CHD3, H2AC7, POLI, EXOSC8, HIC2, POLR2B, EXOSC3, CDC16, MYB,
NUDT6, MAPK8IP3, SMARCC1, CD302, TBL1XR1, POLR2A, H1-2, EXOSC1, TOP1MT, RNF41, H2AC20, H2AC19, DNMT3A, PDZD11, ALYREF, GUSB, SCARA3, RUMY1, CENPA, SLC7A6OS, H4C7, UPF3A, PRDM16, LGALS3, DNMT3L,
H4C15, RASGRF1, U2AF2, RNASE7, SETD1A, LGALS7B, HDAC1, HID1, TRPC4AP, WRAP53, UPF1, NSG2, SMARCD1, DZIP3, PIWIL2, CHD1, MTREX, POLR2M, RB1, PPP4R1, TRIM39, TCEA3, UQCRFS1, NCR3, DIS3,
FXN, SMARCB1, ZNF44, ZNF501, ZNF629, ZNF763, ZNF436, QSOX2, SKP1, GTF2B, HSP90AB1, PMS1, H2BC21, DHRS4, HSP90AA1, ZNF569, MEX3B, SETDB1, SMARCE1, TCEA1, TCF7, SIGMAR1, ACOT8, CDC5L, GOLPH3,
TOP1, HOXA6, RPL18A, SNUPN, MRPL13, SRP68, PNLDC1, RBM14-RBM4, SUV39H1, PCGF3, TDRD9, TADA2B, SRP19, NFYA, THRAP3, SWI5, HDAC6, MAEL, EXO1, HNRNPUL1, TBPL2, MYC, RBM17, ZNF2, EIF3G,
RBM25, TAF6, EBF4, KMT2A, EHMT2, GZMM, CHD7, FBXO2, CNOT6, SRP14, HIRA, HIF1A, MMP11, EGLN3, CNOT2, NONO, BCKDHA, LSM2, TNRC6A, SRP9, SRP72, EGLN2, SRMS, TAAR9, ATP5F1A,
CTCF, EDF1, TAL1, LLGL1, TAF12, SRSF1, REG4, DET1, ANAPC11, PRKRA, AP1M1, P3H3

Gene set: RNA polymerase V complex
Link: http://amigo.geneontology.org/amigo/term/GO:0000419
